Organism: Homo sapiens
Source: miEAA, TransmiR Transcription factors precursor

microRNAs (2):
- hsa-mir-3648-2
- hsa-mir-10396a

microRNA set: SRPK1
